GO0010595 positive regulation of endothelial cell migration
Homo sapiens, miEAA, miRWalk GO mature

microRNAs (94):
- hsa-let-7a-5p
- hsa-let-7b-5p
- hsa-let-7d-5p
- hsa-miR-1-3p
- hsa-miR-100-5p
- hsa-miR-101-3p
- hsa-miR-106a-5p
- hsa-miR-106b-5p
- hsa-miR-107
- hsa-miR-10b-5p
- hsa-miR-1226-3p
- hsa-miR-124-3p
- hsa-miR-125a-5p
- hsa-miR-126-3p
- hsa-miR-128-3p
- hsa-miR-129-5p
- hsa-miR-130a-3p
- hsa-miR-130b-5p
- hsa-miR-132-3p
- hsa-miR-133a-3p
- hsa-miR-134-5p
- hsa-miR-140-5p
- hsa-miR-145-5p
- hsa-miR-147a
- hsa-miR-148b-3p
- hsa-miR-150-5p
- hsa-miR-155-5p
- hsa-miR-15a-5p
- hsa-miR-15b-5p
- hsa-miR-16-5p
- hsa-miR-17-3p
- hsa-miR-17-5p
- hsa-miR-181a-5p
- hsa-miR-181c-5p
- hsa-miR-183-5p
- hsa-miR-185-5p
- hsa-miR-186-5p
- hsa-miR-18a-5p
- hsa-miR-192-5p
- hsa-miR-193b-3p
- hsa-miR-195-5p
- hsa-miR-197-3p
- hsa-miR-199a-5p
- hsa-miR-19a-3p
- hsa-miR-19b-1-5p
- hsa-miR-19b-3p
- hsa-miR-200b-3p
- hsa-miR-200c-3p
- hsa-miR-204-5p
- hsa-miR-205-5p
- hsa-miR-20a-5p
- hsa-miR-20b-5p
- hsa-miR-21-5p
- hsa-miR-215-5p
- hsa-miR-223-3p
- hsa-miR-24-2-5p
- hsa-miR-24-3p
- hsa-miR-26b-5p
- hsa-miR-29b-3p
- hsa-miR-29c-3p
- hsa-miR-302c-3p
- hsa-miR-302d-3p
- hsa-miR-30a-3p
- hsa-miR-30a-5p
- hsa-miR-30c-5p
- hsa-miR-324-5p
- hsa-miR-330-3p
- hsa-miR-331-3p
- hsa-miR-335-5p
- hsa-miR-34a-5p
- hsa-miR-34b-3p
- hsa-miR-34b-5p
- hsa-miR-361-5p
- hsa-miR-372-3p
- hsa-miR-373-3p
- hsa-miR-375-3p
- hsa-miR-378a-3p
- hsa-miR-383-5p
- hsa-miR-424-5p
- hsa-miR-503-5p
- hsa-miR-504-5p
- hsa-miR-505-3p
- hsa-miR-520g-3p
- hsa-miR-520h
- hsa-miR-615-3p
- hsa-miR-7-5p
- hsa-miR-877-3p
- hsa-miR-877-5p
- hsa-miR-9-5p
- hsa-miR-92a-3p
- hsa-miR-93-3p
- hsa-miR-93-5p
- hsa-miR-96-5p
- hsa-miR-98-5p
